GO term: interphase microtubule organizing center
Species: Candidozyma auris
Database: Gene Ontology annotations
Description: A microtubule organizing center found in interphase cells, which organize a longitudinal array of three to five MT bundles from the nuclear envelope during interphase. Each MT bundle is composed of two to seven MTs arranged in an antiparallel configuration, with the dynamic MT plus ends extending toward the cell tips and stable minus ends near the nucleus.
Identifier: GO:0031021
Synonyms: iMTOC; interphase microtubule organising center; interphase MTOC
Parent terms: is a microtubule organizing center
Aspect: cellular component
Evidence codes: IEA electronic annotation

Genes annotated directly (2):
- B9J08_003220: located in, IEA
- B9J08_005130: located in, IEA
